Organism: Homo sapiens
Source: Harmonizome dataset GO Biological Process Annotations 2023
Set type: biological process
Association: gene-biological process associations from curated gene annotations
Measurement: association by literature curation

Genes (21):
- ACAT1 (acetyl-CoA acetyltransferase 1)
- DPEP1 (dipeptidase 1)
- DPEP2 (dipeptidase 2)
- FITM2 (fat storage inducing transmembrane protein 2)
- FMO1 (flavin containing dimethylaniline monoxygenase 1)
- GLB1 (galactosidase beta 1)
- GNS (glucosamine (N-acetyl)-6-sulfatase)
- GPC1 (glypican 1)
- HPSE (heparanase)
- IDUA (alpha-L-iduronidase)
- MLYCD (malonyl-CoA decarboxylase)
- MPST (mercaptopyruvate sulfurtransferase)
- NAGLU (N-acetyl-alpha-glucosaminidase)
- NUDT19 (nudix hydrolase 19)
- NUDT7 (nudix hydrolase 7)
- NUDT8 (nudix hydrolase 8)
- SGSH (N-sulfoglucosamine sulfohydrolase)
- SUCLA2 (succinate-CoA ligase ADP-forming subunit beta)
- SUCLG1 (succinate-CoA ligase GDP/ADP-forming subunit alpha)
- SUCLG2 (succinate-CoA ligase GDP-forming subunit beta)
- TST (thiosulfate sulfurtransferase)

Gene list: sulfur compound catabolic process
The chemical reactions and pathways resulting in the breakdown of compounds that contain sulfur, such as the amino acids methionine and cysteine or the tripeptide glutathione. (Gene Ontology, GO_0044273)
Link: http://amigo.geneontology.org/amigo/term/GO_0044273
